Organism: Drosophila melanogaster
Source: Gene Ontology annotations
Aspect: molecular function
Evidence codes: IDA direct assay

Genes annotated directly (6):
- Gr43a (Gustatory receptor 43a): enables, IDA PMID:21709218
- Or10a (Odorant receptor 10a): enables, IDA PMID:30740970
- Or22a (Odorant receptor 22a): enables, IDA PMID:30740970
- Or35a (Odorant receptor 35a): enables, IDA PMID:30740970
- Or71a (Odorant receptor 71a): enables, IDA PMID:30740970
- ppk (pickpocket): enables, IDA PMID:41045928

Further genes annotated to more specific terms (77):
nAChRalpha7, clumsy, GluRIIB, nAChRbeta1, ppk20, CG42260, ppk11, ppk16, ppk31, nAChRbeta3, Tmem63, ppk7, nAChRalpha5, ppk9, ppk25, ppk13, ppk27, Or98a, ppk10, Trpm, ppk14, Irk2, rpk, Trpml, sei,
slo, GluRIIC, SK, ppk24, Recs1, ppk8, nAChRbeta2, nAChRalpha2, ppk19, nAChRalpha3, ppk12, ppk22, subdued, Grik, TrpA1, ppk5, Orco, Cngl, nAChRalpha6, Irk3, Or7a, nAChRalpha1, Itpr, CG42638, NtR,
ppk21, ppk6, ppk3, ppk15, GluRIIA, ppk18, Ekar, ppk28, CG11155, CngA, ppk23, nAChRalpha4, RyR, CngB, ppk26, SLO2, ppk17, Irk1, ppk29, pain, KaiR1D, GluRIA, GluRIIE, ppk30, Nach,
Or94b, GluRIID

GO term: ligand-gated monoatomic cation channel activity
Enables the transmembrane transfer of an inorganic cation by a channel that opens when a specific ligand has been bound by the channel complex or one of its constituent parts.
Identifier: GO:0099094
Parent terms: is a monoatomic cation channel activity; is a ligand-gated monoatomic ion channel activity
Child terms with annotated genes: intracellularly cyclic nucleotide-activated monoatomic cation channel activity (4); calcium-activated cation channel activity (7); intracellular sodium-activated potassium channel activity (1); inward rectifier potassium channel activity (4); ligand-gated sodium channel activity (41); acetylcholine-gated monoatomic cation-selective channel activity (11); intracellularly phosphatidylinositol-3,5-bisphosphate-gated monatomic cation channel activity (1); ligand-gated calcium channel activity (17)
